glomerular mesangial cell proliferation
Bos taurus, Gene Ontology annotations

The multiplication or reproduction of glomerular mesangial cells, resulting in the expansion of the population.

Identifier: GO:0072110
Parent terms: is a cell proliferation involved in kidney development; part of glomerular mesangium development
Child terms with annotated genes: metanephric glomerular mesangial cell proliferation involved in metanephros development (1)
Aspect: biological process
Evidence codes: ISS sequence or structural similarity

Genes annotated directly (1):
- EGR1 (early growth response 1): involved in, ISS

Further genes annotated to more specific terms (1):
- PDGFRB (platelet derived growth factor receptor beta)
